Organism: Homo sapiens
Source: DisGeNET, all sources
Class: Neoplastic Process

Score below 0.1, mostly text-mined (19):
- TNFRSF8 (TNF receptor superfamily member 8)
- NCAM1 (neural cell adhesion molecule 1)
- ACVRL1 (activin A receptor like type 1)
- ALK (ALK receptor tyrosine kinase)
- CASP1 (caspase 1)
- CD44 (CD44 molecule (IN blood group))
- TSC22D3 (TSC22 domain family member 3)
- ERBB3 (erb-b2 receptor tyrosine kinase 3)
- JAK1 (Janus kinase 1)
- NFKB2 (nuclear factor kappa B subunit 2)
- NPM1 (nucleophosmin 1)
- SLPI (secretory leukocyte peptidase inhibitor)
- STAT1 (signal transducer and activator of transcription 1)
- TRG (T cell receptor gamma locus)
- TRGC1 (T cell receptor gamma constant 1)
- TOX (thymocyte selection associated high mobility group box)
- MALT1 (MALT1 paracaspase)
- SMUG1 (single-strand-selective monofunctional uracil-DNA glycosylase 1)
- TARP (TCR gamma alternate reading frame protein)

Disease: Primary cutaneous lymphoma
UMLS: C1302772
